Parkinson's disease
Saccharomyces cerevisiae S288C, Alliance of Genome Resources disease annotations

A synucleinopathy that has material basis in degeneration of the central nervous system that often impairs motor skills, speech, and other functions.

Identifier: DOID:14330
Synonyms: idiopathic Parkinson's disease; idiopathic Parkinson disease; Lewy Body Parkinson's Disease; Lewy Body Parkinson Disease; Paralysis Agitans; Parkinson disease
Parent terms: is a synucleinopathy; is a Parkinsonism
Child terms with annotated genes: late onset Parkinson's disease (10); early-onset Parkinson's disease (12)
Evidence codes: IEA electronic annotation; IMP mutant phenotype; ISS sequence or structural similarity

Associated genes (104):
- GRX2 (dithiol glutaredoxin GRX2): implicated via orthology, IEA based on glrx-10 (Cel)
- SSA2 (Hsp70 family chaperone SSA2): marker via orthology, IEA based on HSPA8 (Hsa), Hspa8 (Rno) | implicated via orthology, IEA based on HSPA8 (Hsa)
- PEP5 (tethering complex subunit PEP5): implicated, ISS based on VPS11 (Hsa) PMID:37201419
- ARH1 (NADPH-adrenodoxin reductase): implicated, IMP PMID:31429849; ISS based on FDXR (Hsa) PMID:31429849
- FRE7 (putative ferric-chelate reductase): implicated via orthology, IEA based on Nox1 (Rno)
- SNF1 (AMP-activated serine/threonine-protein kinase catalytic subunit SNF1): implicated via orthology, IEA based on AMPKα (Dme)
- SEC22 (SNAP receptor SEC22): implicated via orthology, IEA based on sec-22 (Cel)
- ECM10 (Hsp70 family ATPase ECM10): implicated via orthology, IEA based on HSPA9 (Hsa), Hsc70-5 (Dme); IEA based on HSPA9 (Hsa) | marker via orthology, IEA based on HSPA9 (Hsa)
- SYH1 (Syh1p): implicated via orthology, IEA based on GIGYF2 (Hsa)
- BUD17 (putative pyridoxal kinase BUD17): implicated via orthology, IEA based on Pdxk (Dme)
- PSD1 (phosphatidylserine decarboxylase 1): implicated, IMP PMID:25201965; ISS based on PISD (Hsa) PMID:25201965
- RRN3 (rDNA-binding RNA polymerase I transcriptional factor): implicated via orthology, IEA based on Rrn3 (Mmu)
- CNE1 (calnexin): implicated via orthology, IEA based on crt-1 (Cel)
- PRK1 (serine/threonine protein kinase PRK1): implicated via orthology, IEA based on sel-5 (Cel)
- INP52 (phosphatidylinositol-3-/phosphoinositide 5-phosphatase INP52): implicated via orthology, IEA based on SYNJ1 (Hsa), Synj (Dme)
- FUS3 (mitogen-activated serine/threonine-protein kinase FUS3): implicated via orthology, IEA based on MAPK1 (Hsa), MAPK3 (Hsa)
- INP51 (phosphoinositide 5-phosphatase INP51): implicated via orthology, IEA based on SYNJ1 (Hsa), Synj (Dme)
- INP53 (phosphatidylinositol-3-/phosphoinositide 5-phosphatase INP53): implicated via orthology, IEA based on SYNJ1 (Hsa), Synj (Dme)
- MIX17 (Mix17p): implicated via orthology, IEA based on Chchd2 (Dme)
- HSP33 (glutathione-independent methylglyoxalase family protein): implicated, IMP PMID:30578832; IMP PMID:32070881; IMP PMID:24706893; 5 more
- SDH1 (succinate dehydrogenase flavoprotein subunit SDH1): marker via orthology, IEA based on SDHA (Hsa)
- IKS1 (protein kinase IKS1): implicated via orthology, IEA based on EIF2AK2 (Hsa)
- HDA1 (histone deacetylase HDA1): implicated via orthology, IEA based on hda-6 (Cel)
- KSS1 (mitogen-activated serine/threonine-protein kinase KSS1): implicated via orthology, IEA based on MAPK1 (Hsa), MAPK3 (Hsa)
- RPT2 (proteasome regulatory particle base subunit RPT2): implicated via orthology, IEA based on Rpt2 (Dme)
- YUH1 (ubiquitin-specific protease YUH1): implicated via orthology, IEA based on Uch (Dme), ubh-1 (Cel); IEA based on UCHL1 (Hsa)
- CDC11 (septin CDC11): implicated via orthology, IEA based on SEPTIN14 (Hsa)
- YIF1 (protein transporter YIF1): implicated via orthology, IEA based on yif-1 (Cel)
- DAL5 (allantoate permease): implicated via orthology, IEA based on VGlut1 (Dme)
- COX10 (protoheme IX farnesyltransferase): implicated via orthology, IEA based on Cox10 (Mmu)
- NHP10 (Nhp10p): implicated via orthology, IEA based on TFAM (Hsa); IEA based on TFAM (Hsa), Tfam (Mmu)
- TEL1 (DNA-binding protein kinase TEL1): implicated via orthology, IEA based on ATM (Hsa)
- HSP32 (glutathione-independent methylglyoxalase family protein): implicated, IMP PMID:30578832; IMP PMID:32070881; IMP PMID:24706893; 5 more
- ATG9 (autophagy protein ATG9): implicated via orthology, IEA based on Atg9 (Dme)
- HSP60 (chaperone ATPase HSP60): marker via orthology, IEA based on Hspd1 (Rno)
- SSA3 (Hsp70 family ATPase SSA3): marker via orthology, IEA based on HSPA8 (Hsa), Hspa8 (Rno) | implicated via orthology, IEA based on HSPA8 (Hsa)
- GEM1 (ERMES complex Ca(2+)-binding regulatory GTPase GEM1): implicated via orthology, IEA based on Miro (Dme) | implicated, ISS based on RHOT1 (Hsa) PMID:33891013
- SFA1 (bifunctional alcohol dehydrogenase/S-(hydroxymethyl)glutathione dehydrogenase): implicated via orthology, IEA based on Adh7 (Mmu)
- YAK1 (serine/threonine protein kinase YAK1): implicated via orthology, IEA based on hpk-1 (Cel)
- OGG1 (8-oxoguanine glycosylase OGG1): marker via orthology, IEA based on OGG1 (Hsa)
- SMF3 (putative divalent metal ion transporter SMF3): implicated via orthology, IEA based on SLC11A2 (Hsa)
- SWA2 (auxilin-like protein SWA2): implicated via orthology, IEA based on DNAJC6 (Hsa)
- SHS1 (septin SHS1): implicated via orthology, IEA based on SEPTIN14 (Hsa)
- HMG1 (hydroxymethylglutaryl-CoA reductase (NADPH) HMG1): implicated via orthology, IEA based on HMGCR (Hsa)
- VPS41 (Vps41p): implicated via orthology, IEA based on vps-41 (Cel)
- PPH21 (phosphoprotein phosphatase 2A catalytic subunit PPH21): marker via orthology, IEA based on PPP2CA (Hsa)
- POR1 (porin POR1): marker via orthology, IEA based on VDAC1 (Hsa)
- SMF1 (divalent metal ion transporter SMF1): implicated via orthology, IEA based on SLC11A2 (Hsa)
- MIP1 (DNA-directed DNA polymerase gamma MIP1): implicated via orthology, IEA based on POLG (Hsa)
- ABP1 (Abp1p): marker via orthology, IEA based on Dbn1 (Rno)
- VPH1 (H(+)-transporting V0 sector ATPase subunit a): implicated via orthology, IEA based on Vha100-1 (Dme)
- VPS27 (ESCRT-0 subunit protein VPS27): implicated, ISS based on HGS (Hsa) PMID:37201419
- VPS35 (retromer subunit VPS35): implicated via orthology, IEA based on VPS35 (Hsa), Vps35 (Dme), Vps35 (Mmu) | implicated, IMP PMID:25533483; IMP PMID:28487947; ISS based on VPS35 (Hsa) PMID:24740878; 3 more
- SPC2 (signal peptidase complex subunit SPC2): implicated via orthology, IEA based on spcs-2 (Cel)
- HMX1 (Hmx1p): implicated via orthology, IEA based on HMOX1 (Hsa)
- NMA111 (Nma111p): implicated via orthology, IEA based on HTRA2 (Hsa), HtrA2 (Dme)
- YHR022C (uncharacterized protein): implicated via orthology, IEA based on RAB32 (Hsa)
- ARC18 (Arc18p): implicated via orthology, IEA based on Arpc3 (Rno)
- SEC18 (AAA family ATPase SEC18): implicated via orthology, IEA based on comt (Dme)
- RIM11 (serine/threonine protein kinase RIM11): implicated via orthology, IEA based on Gsk3b (Rno)
- YNR064C (epoxide hydrolase): implicated via orthology, IEA based on EPHX2 (Hsa)
- BUD16 (putative pyridoxal kinase BUD16): implicated via orthology, IEA based on Pdxk (Dme)
- YPK9 (putative acid anhydride hydrolase): implicated via orthology, IEA based on ATP13A2 (Hsa), catp-6 (Cel)
- POR2 (putative porin POR2): marker via orthology, IEA based on VDAC1 (Hsa)
- ARK1 (serine/threonine protein kinase ARK1): implicated via orthology, IEA based on sel-5 (Cel)
- RUB1 (NEDD8 family protein RUB1): marker via orthology, IEA based on NEDD8 (Hsa)
- SSA4 (Hsp70 family chaperone SSA4): marker via orthology, IEA based on HSPA8 (Hsa), Hspa8 (Rno) | implicated via orthology, IEA based on HSPA8 (Hsa)
- SSC1 (Hsp70 family ATPase SSC1): implicated via orthology, IEA based on HSPA9 (Hsa); IEA based on HSPA9 (Hsa), Hsc70-5 (Dme) | implicated, IMP PMID:22544056; ISS based on HSPA9 (Hsa) PMID:22544056 | marker via orthology, IEA based on HSPA9 (Hsa)
- GRX1 (dithiol glutaredoxin GRX1): implicated via orthology, IEA based on glrx-10 (Cel)
- HOG1 (mitogen-activated protein kinase HOG1): implicated via orthology, IEA based on bsk (Dme), pmk-1 (Cel)
- GTT2 (glutathione transferase GTT2): implicated via orthology, IEA based on GSTT1 (Hsa)
- CDC3 (septin CDC3): marker via orthology, IEA based on SEPTIN4 (Hsa)
- TIF4631 (translation initiation factor eIF4G): implicated, IMP PMID:25533483; ISS based on EIF4G1 (Hsa) PMID:25533483
- SOD1 (superoxide dismutase SOD1): implicated via orthology, IEA based on SOD1 (Hsa)
- VPS34 (phosphatidylinositol 3-kinase VPS34): implicated, ISS based on PIK3C3 (Hsa) PMID:37201419
- HMG2 (hydroxymethylglutaryl-CoA reductase (NADPH) HMG2): implicated via orthology, IEA based on HMGCR (Hsa)
- SOD2 (superoxide dismutase SOD2): implicated, IMP PMID:27584980; ISS based on SOD2 (Hsa) PMID:27584980
- SDH9 (succinate dehydrogenase SDH9): marker via orthology, IEA based on SDHA (Hsa)
- ATP6 (F1F0 ATP synthase subunit a): implicated via orthology, IEA based on MT-ATP6 (Hsa)
- HSP31 (glutathione-independent methylglyoxalase): implicated, IMP PMID:30578832; IMP PMID:32070881; IMP PMID:24706893; 7 more
- DNM1 (dynamin-related GTPase DNM1): implicated via orthology, IEA based on drp-1 (Cel)
- MRK1 (putative serine/threonine protein kinase MRK1): implicated via orthology, IEA based on Gsk3b (Rno)
- HRT3 (SCF ubiquitin ligase complex subunit HRT3): implicated via orthology, IEA based on CG5961 (Dme)
- BNI4 (Bni4p): implicated via orthology, IEA based on PHACTR2 (Hsa)
- PGK1 (phosphoglycerate kinase): implicated via orthology, IEA based on Pgk (Dme)
- PGI1 (glucose-6-phosphate isomerase): implicated via orthology, IEA based on gpi-1 (Cel)
- SMY2 (Smy2p): implicated via orthology, IEA based on GIGYF2 (Hsa)
- PPH22 (phosphoprotein phosphatase 2A catalytic subunit PPH22): marker via orthology, IEA based on PPP2CA (Hsa)
- TNA1 (Tna1p): implicated via orthology, IEA based on VGlut1 (Dme)
- SCH9 (serine/threonine protein kinase SCH9): marker via orthology, IEA based on AKT1 (Hsa) | implicated via orthology, IEA based on AKT1 (Hsa), Akt (Dme)
- APL4 (AP-1 complex subunit gamma): implicated, ISS based on AP1G2 (Hsa) PMID:37201419
- SOA1 (Soa1p): implicated via orthology, IEA based on VGlut1 (Dme)
- VPS13 (membrane morphogenesis protein VPS13): implicated, IMP PMID:34201352; IMP PMID:31943017; ISS based on VPS13C (Hsa) PMID:34201352; 2 more
- SSE2 (adenyl-nucleotide exchange factor SSE2): marker via orthology, IEA based on Hspa4 (Rno)
- SNO4 (glutathione-independent methylglyoxalase family protein): implicated, IMP PMID:30578832; IMP PMID:32070881; IMP PMID:27984092; 4 more
- AKL1 (serine/threonine protein kinase AKL1): implicated via orthology, IEA based on sel-5 (Cel)
- SSA1 (Hsp70 family ATPase SSA1): marker via orthology, IEA based on HSPA8 (Hsa), Hspa8 (Rno) | implicated via orthology, IEA based on HSPA8 (Hsa)
- SIR2 (NAD-dependent histone deacetylase SIR2): implicated, ISS based on SIRT1 (Hsa) PMID:24349441
- THI73 (Thi73p): implicated via orthology, IEA based on VGlut1 (Dme)
- ATG7 (Atg7p): implicated via orthology, IEA based on Atg7 (Mmu)
- NUS1 (ditrans,polycis-polyprenyl diphosphate synthase): implicated via orthology, IEA based on Tango14 (Dme)
- STV1 (H(+)-transporting V0 sector ATPase subunit a): implicated via orthology, IEA based on Vha100-1 (Dme)
- SMF2 (divalent metal ion transporter SMF2): implicated via orthology, IEA based on SLC11A2 (Hsa)
- HSF1 (stress-responsive transcription factor HSF1): implicated via orthology, IEA based on Hsf1 (Rno)

Further genes annotated to more specific terms (10):
AMD2, COR1, FZO1, MAS1, PBP1, RGD2, RRD1, RRD2, SPT15, SYP1
